Organism: Homo sapiens
Source: Harmonizome dataset Reactome Pathways 2024
Set type: pathway
Association: protein-pathway associations from curated pathways
Measurement: association by literature curation

Genes (12):
ACSS1, ACSS2, ADH1A, ADH1B, ADH1C, ADH4, ADH5, ADH6, ADH7, ALDH1A1, ALDH1B1, ALDH2

Set: Ethanol oxidation
An ethanol metabolic process in which ethanol is converted to acetyl-CoA via acetaldehyde and acetate. (Gene Ontology, GO_0006069)
Link: https://reactome.org/PathwayBrowser/#/R-HSA-71384
